# negative regulation of bone trabecula formation

Organism: Sus scrofa
Source: Gene Ontology annotations
Aspect: biological process
Evidence codes: IEA electronic annotation

Any process that stops, prevents or reduces the frequency, rate or extent of bone trabecula formation.

Genes annotated directly (1):
- GREM1 (gremlin 1, DAN family BMP antagonist): involved in, IEA

Identifier: GO:1900155
Synonyms: down regulation of bone trabecula formation; down regulation of bone trabeculation; down regulation of skeletal trabecula formation; down regulation of skeletal trabeculation; down-regulation of bone trabecula formation; down-regulation of bone trabeculation
Parent terms: is a negative regulation of developmental process; is a regulation of bone trabecula formation
Regulates: negatively regulates bone trabecula formation
